membrane tubulation
Homo sapiens, Harmonizome dataset GO Biological Process Annotations 2015

A modification in a plasma membrane resulting in formation of a tubular invagination. (Gene Ontology, GO_0097320)

Link: http://amigo.geneontology.org/amigo/term/GO:0097320
Set type: biological process

Genes (11):
- CHMP4A (charged multivesicular body protein 4A)
- SGIP1 (SH3GL interacting endocytic adaptor 1)
- PACSIN1 (protein kinase C and casein kinase substrate in neurons 1)
- MICALL1 (MICAL like 1)
- PACSIN2 (protein kinase C and casein kinase substrate in neurons 2)
- BIN2 (bridging integrator 2)
- PACSIN3 (protein kinase C and casein kinase substrate in neurons 3)
- SNX33 (sorting nexin 33)
- SNX9 (sorting nexin 9)
- FNBP1L (formin binding protein 1 like)
- WHAMM (WASP homolog associated with actin, golgi membranes and microtubules)
